MP_ABNORMAL_SEIZURE_RESPONSE_TO_INDUCING_AGENT
Mus musculus, MSigDB 2026.2.Mm, Mammalian Phenotype Ontology

anomaly in the seizure activity response to an agent that normally can induce uncontrolled electrical activity in the brain, producing a physical convulsion and/or minor change in physical behavior

Exact source: MP:0009357

Members (205):
Syngap1, Cdk5r1, Neurod2, Scn8a, Grin1, Agpat1, Iqsec2, Zbtb20, Nos3, Nhlrc1, Cacna2d2, Pde8a, Nos1, Gdi1, Grm5, Slc4a3, Mbnl2, Slc1a2, Glra3, Letm1, Fzd9, Hrh2, Grm7, P2rx6, Slc7a8,
Ptgs2, Dyrk1a, Plcl1, Kif4, Synj1, Pdyn, Scamp5, Senp2, Ryr2, Grik2, Plaur, Gsg1l, Slc12a5, Car7, Serpine2, Twnk, Lhx6, Atp1a3, Jun, Efhc1, Gnao1, Alg13, Cntn5, Gng3, Htr1a,
Tpp1, Phf6, Syn1, L2hgdh, Eml1, Ube3a, Glra1, Rbfox3, Npy, Hcn2, Hexb, Amph, Tyro3, Igsf9, Thrb, Slc6a11, Trpc5, Echs1, Gabbr1, Bhlhe40, Asnsd1, Tmem151b, Mt3, Slc17a5, Ap3m2,
Tubg1, Stam, Shank3, Gabrb3, Cln3, Chrnb4, Coq8a, Panx1, Elfn1, Kcnj6, Gria4, Gabrg2, Scn1a, Kcnc1, Fcgr2b, Cdkl5, Prickle1, Mapk10, Impa1, Hcrtr1, Ecpas, Lgi1, Kcnt1, Cacna1g, Ppp1r9b,
Ptpro, Nr4a3, Chrnb2, Gabra1, Hnrnpu, Npy2r, Elp1, Slc32a1, Cntnap2, Nrp2, mt-Nd6, St3gal4, Eef1d, Cacna1a, Kcnc2, Chrna7, Plppr5, Usf1, Sipa1l1, Drd2, Fmr1, Rogdi, Cntn2, Arhgap32, Prkd1,
Prickle2, Hdac4, Mbp, Mc2r, Chrna4, Htr4, Slitrk3, Akap5, Scn2b, Slc4a10, Kcna2, Ndufs4, Oprd1, Gal, Mecp2, Lamp5, Baiap3, Kcnq3, Fgf22, Klk8, Arx, Adamts4, Plcb1, Szt2, Kcnh3,
Lrrc4b, Kcna1, Scn9a, Fosb, Elfn2, Grik5, Akt3, Gria3, Scn1b, Chrna5, Slc9a6, Slc1a3, Faim2, Apoe, Aifm1, Htr7, Pcmt1, Dnm1, Plp1, Avpr1b, Kcnk2, Gfap, Slc2a1, Kdm1a, Tecta,
Trim3, Slc12a6, Atp6v1b2, Nos2, Crem, Gnb1, Cit, Gfra2, Grin2a, Bsn, Prrt2, Ckb, Mapt, Celf4, Fgf13, Clcn3, Cnr1, Kcnq2, Adgrv1, Kcnip1, Sez6, Fyn, Fgf7, Slc10a4, Pah,
Htr2c, Hnrnph2, Fgf14, Asah1, Slc18a3
